Organism: Homo sapiens
Source: Harmonizome dataset GeneSigDB Published Gene Signatures
Set type: PubMedID
Association: gene-PubMedID associations by PubMedID of publication reporting gene signature
Measurement: association by data aggregation

Genes (30):
- KAZN (kazrin, periplakin interacting protein)
- SLC44A4 (solute carrier family 44 member 4)
- CNTN4 (contactin 4)
- KRT7 (keratin 7)
- FHL1 (four and a half LIM domains 1)
- CLDN7 (claudin 7)
- AR (androgen receptor)
- PRR15L (proline rich 15 like)
- TMEM252 (transmembrane protein 252)
- MACC1 (MET transcriptional regulator MACC1)
- C6orf132 (chromosome 6 open reading frame 132)
- PROM1 (prominin 1)
- ST14 (ST14 transmembrane serine protease matriptase)
- SEMA5A (semaphorin 5A)
- ATXN1L (ataxin 1 like)
- CCL28 (C-C motif chemokine ligand 28)
- SLC6A20 (solute carrier family 6 member 20)
- OCLN (occludin)
- ASRGL1 (asparaginase and isoaspartyl peptidase 1)
- AHR (aryl hydrocarbon receptor)
- MMP15 (matrix metallopeptidase 15)
- FUT6 (fucosyltransferase 6)
- EPHA1 (EPH receptor A1)
- KDF1 (keratinocyte differentiation factor 1)
- STAG3L3 (STAG3 cohesin complex component like 3 (pseudogene))
- EPS8L1 (EPS8 signaling adaptor L1)
- ZMYND12 (zinc finger MYND-type containing 12)
- TMEM43 (transmembrane protein 43)
- IQCH (IQ motif containing H)
- SOSTDC1 (sclerostin domain containing 1)

Gene list: 15994935-Table3a
Study: PMID:15994935
Link: http://genesigdb.org/genesigdb/signaturedetail.jsp?signatureId=15994935-Table3a
